Plasma cell, Small intestine
Mus musculus, CellMarker 2.0

Cell Ontology: CL:0000786
Papers: Transcriptional atlas of intestinal immune cells reveals that neuropeptide α-CGRP modulates group 10 innate lymphoid cell responses. Immunity 2019 (PMID 31618654)
Tissue: Small intestine
Condition: normal

Marker genes (2):
- Mzb1 (marginal zone B and B1 cell-specific protein 1): experiment (PMID 31618654)
- Jchain (immunoglobulin joining chain): experiment (PMID 31618654)
